Rous sarcoma virus - Schmidt-Ruppin B: curated Gene Ontology annotations
Source: UniProt-GOA
Evidence codes: IDA direct assay

retroviral integrase activity (molecular function, GO:0044823)
- gag-pol (Gag-Pol polyprotein): enables, IDA PMID:9218451
